Set: Msx3
Species: Mus musculus (genes given as human orthologs)
Database: Harmonizome dataset JASPAR Predicted Mouse Transcription Factor Targets 2025
Link: https://ncbi.nlm.nih.gov/gene/17703
Set type: transcription factor
Association: target gene-transcription factor associations predicted using known transcription factor binding site motifs
Measurement: association by computational motif search

Genes (1744):
SPIN2B, VN1R5, SYCP3, PRAMEF7, OR8K3, OR5P2, OR4C15, ZNF34, OR8G5, PRL, CLDN34, OR4A16, DEFA6, OR5B3, RBMY1D, OR8H3, SPOP, OR5H15, TAS2R14, ALYREF, EIF1AY, OR14C36, IFNA7, MRGPRX1, MSANTD5,
TAS2R10, CWC22, OR7G2, OR2AG2, OR7D4, SSX4B, OR7E24, KRTAP4-3, OR5AC2, SLC22A9, SULT2A1, OR10AG1, CYP3A5, KLRC1, OR5D3, PRSS2, OR14A2, KRTAP10-11, TRIM5, OR4B1, SPATA31F1, OR4C11, OR5T2, OR5K4, OR5M11,
OR4K15, PCDHB5, OR8D2, SLCO1A2, OR2AP1, PMEL, OR56A3, TAAR8, OR5T3, OR2T5, FBXW12, LPA, OR5W2, CES1, OR4X2, OR4L1, NLRP4, CHIA, CCL21, OR5AL1, HSD3B1, OR4C45, OR5I1, OR7G1, OR5D18,
SERPINB3, CRISP3, TAS2R13, OR51F1, OR7A17, VN1R4, POTEA, OR4F17, AADACL4, CSTA, OR4C16, OR5M9, OR5K2, MNDA, SERPINB9, APOBEC2, HAVCR1, CLEC2D, CD200R1, OR5M1, OR52N2, OR10Q1, ZNF429, OR5K3, OR10G9,
OR8D1, OR11H7, GSDMC, PCDHA4, OR2AK2, MS4A6A, OR8I2, SERPINB2, OR4C46, OR2H1, OR5L1, OR5AN1, OR6C1, OR2T7, OR6C70, C5, OR13G1, KRTAP13-3, PCDHA9, OR8U3, H2BC4, OR6C3, TFEC, TCL1B, ZNF724,
OR8A1, GZMB, CYP2A7, IDI1, PCDHB3, RHOG, RGS18, OR2AJ1, FPR2, OR8K5, AADACL2, CLINT1, OR11G2, OR9K2, OR10H2, OR6C75, OR8B12, ASDURF, GSTM1, ADH7, H4C15, CERKL, NEUROD1, TM9SF4, CHGA,
CDH19, OR6C76, OR10W1, PCDHB4, TMEM260, CLCA4, OR5P3, PPT1, METTL2B, OR8U1, ZNF212, OR10X1, DEFB116, DMTF1, OR13C3, OR2F2, DHRS7C, UGT1A7, TPP2, CATSPERE, CYLC1, IRAK1BP1, OR56A4, IDI2, OR52R1,
GNG5B, OR5D14, ADAM20, FAM9B, OR5B12, OR10H3, CD300LF, ANXA10, OR4C12, MPZ, MAGEB5, MAGEB6, OR3A1, DSG1, PFKFB1, REG1B, LPIN2, PRKAB1, RCBTB2, MTERF2, CLEC4C, ANKRD37, OR10A3, MTMR2, ATP6V1H,
AKR1B10, MBD3L5, OR10Z1, CES2, PHF11, RMDN2, CAPZA1, OR4D10, MSRB2, PRR23B, TRAT1, SPINK6, SCN2A, LY6S, OR2L13, OR11H4, NLRP9, TMEM225, ADD3, IL18RAP, LDLR, MMP1, MAGEA10, MPG, IL21,
MAD1L1, NUDT1, KRT28, CMC4, CDKAL1, CCDC172, OR4S2, NBDY, OR2V2, RDH16, RNASE3, SERPINA3, SPAM1, GTPBP1, GPR75-ASB3, GPR75, PZP, ADCYAP1, OR4A15, OR7G3, GLIPR1L1, TRIM43B, H2AB2, SCG2, PALLD,
SLC16A4, XIRP2, SERPINI2, HOOK2, NIPSNAP3A, OR1S2, DSPP, YIPF4, OR6C6, OR6B3, ZNF780A, MMP27, DRGX, COX17, DDX18, ANKRD22, EPGN, KTN1, GAL3ST3, OLR1, ATP5F1B, HNRNPC, OR10G6, PCDHGA11, PLA2G4C,
MC2R, LIPT2, PGAP1, INTU, TRIM31, LYG1, PIK3C2G, DPY30, VLDLR, HSPA9, SCPPPQ1, OR51F2, OR10D3, GRAMD1C, NHLH2, MYRFL, OR51G1, ITM2C, OR10S1, DEFB105B, ZNF711, OR51A7, HOXB4, TAS2R7, RLIG1,
STX8, NTN1, CHRNA6, COPS3, NOX4, CDC25A, ANGPTL3, CCNB3, RPL36AL, FSHB, ATP6V0D2, AVEN, CLEC12A, LRGUK, DTHD1, MICA, GTF2H2C, SLC10A2, BCLAF3, SIRPB1, CSRNP3, PRMT2, TBPL2, PATE3, OR12D3,
SLC26A7, PIGK, MLH3, METTL9, RPL28, IFT81, SERINC3, DEFB107A, RAB39B, KLHL24, TES, MGAM2, PNPT1, ZNF775, ARHGEF33, OR10C1, SPATA46, AQP4, RNASEL, KRTAP4-12, SMARCAD1, COG7, SPATA17, OR52N5, PHYHIPL,
COX16, ZRANB1, CSN1S1, DCN, PCDHGA5, FRMPD4, KRTAP4-5, SDF2, CABIN1, OLFM4, EPC1, FOXN3, CNGB3, PFKM, ZNF474, RPAP1, CNTN3, UBXN11, OR5AS1, CXXC4, ZCCHC13, CPAMD8, ACACA, TADA2A, ATOH7,
GPR22, VPREB1, AP4S1, IL11RA, PCDHGA10, H3Y2, VWA8, NUP160, RNFT2, OR4P4, OR1N1, STYX, MYH8, SPRING1, POC5, DSG3, ZC3H12B, AURKB, SPRYD7, SLFN12L, MSTN, FAM171B, SLC39A3, TBX19, PCDHA8,
PDSS1, SAMSN1, MRPS6, NUP43, RERGL, TIMM9, SLC22A14, PRPF40B, OR8J3, SPINK9, HOOK3, LRRC39, BMP5, CORT, IQCJ, MS4A5, ASH2L, TAF9B, CLDN10, PCDHGA9, MATCAP2, H2BC13, BCL2A1, EFCAB5, OR6C2,
TMEM35B, NAT8, OR4E1, ZNF845, GBP6, MSR1, NXT2, OR4N5, SMIM18, TRIM6-TRIM34, STK31, OR10AD1, SEC62, OR56B2, LPAR6, ATP11B, PPM1K, PKD2L2, SMIM40, ZNF652, MTFR2, GP2, NMS, CDH10, CNPY4,
TAF6, NDUFAF1, METTL18, TAF1B, TMEM232, OR2A12, TFEB, EIF4E, HAO1, PLPP3, PLPPR2, FIRRM, RMP64, SLC60A2, HCFC1R1, ZKSCAN1, SLITRK1, CUL2, TTC23, SYNPO2, CHRNA5, OR9A2, FEZF2, TAF7, EML6,
PSMC1, TAS2R4, CNGA1, PTCH2, EXD2, CSPG5, UGT2A2, C1QTNF7, KRTAP15-1, MRPS33, AZIN2, EIF3M, POLE2, RPL22L1, ELL2, CCR3, STX19, YPEL1, SH2D1B, IBSP, F13B, OSGEPL1, ARL13B, SIAH3, IMMP2L,
OR13J1, ALAS2, SLC24A4, TMEM213, TNMD, DHX32, OR13C8, RBM4, CSMD3, CACNA1D, MBNL1, LIPM, MRPL35, ST20-MTHFS, SFT2D1, LOC112694756, TENT5D, OR52N4, RNF121, MTPAP, M6PR, MMP12, OR4C6, C1QL2, XNDC1N,
ZFHX4, KRT222, HIPK4, SLC6A2, TBC1D1, L3MBTL4, SEPTIN11, DYNC1I2, SKA1, MPHOSPH8, ALDH3A1, BCL2L15, AFF4, FDFT1, PPP1R14B, APBB1IP, DEFB4B, HDAC4, NMT1, KCNJ13, NCAM1, DCAKD, AGBL4, ADAM21, MED6,
KRTAP13-2, OR6C65, HORMAD2, CPNE2, LURAP1L, BOP1, VPS41, MRPL9, POLR2M, PRR11, SH3D19, CSTF2T, ST7L, MMUT, OR9H1, CLEC1B, MS4A7, ERCC5, DNA2, SERPINB12, GPR18, PHOSPHO2, ERMN, OR1J1, GXYLT1,
C4BPA, POT1, POLR1A, AARS2, ARRDC3, GNAT3, TINAGL1, SKIDA1, RLBP1, RBBP9, KCNAB1, ADAR, RNF113A, CFAP210, IL6ST-DT, GPATCH2, OR4F29, CRISPLD1, PARP16, SGPP2, YPEL5, TEX47, SERPINB6, MAB21L1, MFSD12,
MPLKIP, SASS6, ACSM2B, PRTG, SIGLECL1, FABP9, GPX1, LRRC10, OR1B1, PXT1, OR51Q1, TSHB, JAGN1, CWF19L2, SUCLG1, H2AL3, TEX13D, OR2K2, REG1A, IFNB1, PCM1, PCDHGB1, MMP3, TENM4, TMEM63C,
SNX4, EPPIN, TREM1, OPN5, NKAP, KHDC1L, MCUR1, SEPTIN14, INSYN2B, HOXA3, LRRC9, IL10, SCFD1, OR13A1, ADAM28, PRDX5, SLCO6A1, ATOH1, CDK14, LARP7, PNKD, IL5RA, RAB18, KNG1, ZCWPW2,
ZRANB3, ISCA1, TMCO2, TLR8, SERPINA7, FAIM, SPCS2, OR2T35, FBXO34, SEC31A, NTNG2, TRIM40, ASPA, HEATR1, ADIPOQ, UPK1B, ROS1, LMOD2, ENTPD4, SPINK8, TMEM62, SECISBP2L, AASDH, IL13RA2, DEFB110,
GABRG1, CD36, TCEAL6, KIAA0408, HBS1L, USP21, BRCC3, MBD1, PMP22, OR5M3, DARS2, PHOX2B, RPAP2, ASTL, KIAA1210, PKIG, NEDD9, SLC14A2, RBMXL1, CCL23, CLPX, DEFB113, TESK2, SYTL5, PIKFYVE,
LRRC63, CYLD, MTDH, IDH1, MRPL41, OR5B21, SSBP3, OR10K1, FMR1NB, NPVF, FMO4, OR6N2, ITGBL1, KAT2B, OR4D5, TSPYL4, MS4A1, ZSCAN12, DUSP22, FUZ, SLTM, KIF4B, PMEPA1, GLTPD2, CHAF1A,
EVI5, CMTR2, KLKB1, HAUS5, FIGN, PI4K2B, RSRP1, MRPS31, KLB, OPRM1, MAPK1IP1L, SUCNR1, GABRR3, SYF2, ADORA3, DMD, OR9Q2, TMIGD3, OR5AP2, GLMN, PPP4R1, TECTB, PPP2R3C, INS, FBLN7,
CABLES1, DGAT2L6, YTHDC2, PIGB, ECT2L, OR2Y1, RGS21, GPM6A, OR52E5, MYH1, AHCYL2, BCL11B, KNL1, KIDINS220, SERPINB7, RIMKLA, CTLA4, TAF5, TRIM26, FGF10, RIOK3, DDX23, LRRIQ1, SFMBT2, CXCL3,
TTL, HYAL4, CD300LG, RPL29, COX7B2, PCDHGA3, PHLPP2, PDHX, LIN7C, TBCA, AMTN, ALDH4A1, MEI4, AKAP17A, WSCD1, OR51B6, CP, BEX4, SLC38A1, ANKLE2, SLC19A1, TOMM22, DERL1, PKN1, BCHE,
OR2W3, TPST1, PCDHB9, IRF5, MRPL4, IRAG2, INTS6L, TAFA2, STRIT1, OR1J4, DCTN2, KLRB1, DAND5, VWC2L, XCL1, TEK, FYTTD1, MFSD8, ABHD18, OR8B8, SUPT4H1, LLGL1, XRN1, MAPK14, SPATA7,
DNAH5, TMEM74, CLPTM1, CABS1, PPP1R1C, RCOR1, SELENOT, DLGAP1, RASL11A, SULT1E1, ABCB7, DRD3, PKHD1L1, KLHL8, ACBD7, NAV2, ARMCX1, CENPW, MOGAT1, OTUD6B, RPLP1, PCDHB7, SPINK5, OR4F15, CCKAR,
ISOC2, FCER2, ING1, OR6K2, SEMA3A, ART4, SYT4, COX7A2L, SMIM11, MAML2, CALB1, COL17A1, SULF1, TFAP2B, NEK4, ONECUT3, KPNA6, PRSS56, RNF141, TMEM167A, CHD4, NALCN, OR2W1, OR4K1, CRISP1,
RWDD3, TP53RK, LNX1, SEC23IP, CETN2, FLG, LSM14A, WDR36, PRRG4, NSDHL, MAPKAP1, CCDC91, SERPINA1, ARMC3, OR2T8, TMEM106B, PANK4, PSMB7, P2RY14, TMEFF2, CDH12, OGFRL1, LPAR4, FHIT, DNAH7,
UPF3B, SURF6, DNAJA1, SULT6B1, PHEX, CCDC141, ELAVL4, OR2A1, RNASEH1, GLIPR1L2, L3MBTL1, OR9G9, AOPEP, LHFPL7, OR8G3, CALM1, SLC17A6, QPCT, EPHA3, LRRC18, PTH2R, FBXO46, AADAC, COL11A2, TRIM22,
IL36RN, FSTL5, SLC28A1, OR10G3, GREM2, ANXA3, ASCL4, COPB1, SGCG, ANKRD40, GAPDH, OR52W1, FSD2, NEU3, TCHHL1, ARHGAP36, ZNF207, MED27, ARAP2, RBBP5, PTPRQ, OR2D3, TAMM41, ASB4, OR9G4,
DIPK1C, ALKAL1, STRC, MEPE, OPALIN, SKA2, OR4A47, ZNF213, GLIPR1, KRTAP3-3, FLRT2, CEP128, RBM22, RNASEH2B, PRR32, MAP6, HDGF, NEDD8, OGT, CLRN1, SERPINB10, NSUN3, ATP6V0A1, CLK4, SFI1,
TRIM29, FGF19, TTF2, SERPINC1, DCAF17, IL17D, STAG2, METTL21C, TECTA, ITIH2, FAM110A, CNOT6L, LGI3, NEB, TTLL1, G2E3, SNRNP27, RPL23A, HINFP, CTNNB1, FABP2, SMIM10L2B, RNF43, TKTL1, OR10A2,
CRISP2, KRT20, TM4SF4, GFRA3, COLEC10, SPOCK3, ZNF850, SRL, FPR1, ATP13A4, E2F2, PCDHA5, ZNF280D, MEDAG, DTX2, DGUOK, SLCO4A1, CYB5B, KTI12, METTL8, SOAT1, MRPS35, KGD4, MALRD1, OR51E2,
NFIB, TUT7, HIKESHI, BICDL2, PNMA8A, ACOD1, CEP20, DNAI3, SYSRN, OR51C1, EOMES, KLHDC1, CTXN2, HLA-DOB, AARD, PCDHA10, PCDH12, PCDHGA8, OXA1L, PCP2, RETNLB, OR9Q1, BPIFA1, SCP2D1, TAS2R46,
GATC, UCHL3, CCDC89, NWD2, ETV3, ATG4C, LBX1, C1S, TRIM44, MYEF2, TAL2, MED18, OR1A2, CD40LG, KITLG, LRRTM3, MAGEB16, RNF14, SRI, DZANK1, ZDHHC18, AKR1E2, BARHL1, PSMC3IP, OBP2B,
THOC1, ACE2, CXCL10, ABTB3, CATSPERH, SLC35F6, LY96, TCP10L, RAD51B, MED30, PSTPIP2, ACADL, QRFPR, VANGL2, ATP6AP2, OR4F6, ZNF25, COPA, POP5, MIOX, TRAPPC3L, SLC7A13, KMT5C, PSMB2, ZNF839,
RAB33B, ELP2, COX5B, JARID2, PLAC8, MKNK2, KIF3B, POLR3C, MAT2B, FAM50B, RNF111, LRPAP1, RHEBL1, PLSCR1, PDCL3, LMTK2, ANGEL2, TXNL4A, TFDP2, TK2, CCNC, IFNK, RBM8A, JMJD1C, MEIOB,
SETD1B, GTPBP10, WDR20, CEP44, HACD2, DENND4C, NEMF, RNF7, GMNC, F9, ZSCAN26, SEPSECS, FBXO8, FKTN, PCDHB6, NANOS1, FUCA1, LIPH, GPR52, ZMAT2, OR2A2, RHOXF1, AUNIP, PCDHB15, ACMSD,
GGACT, TLR3, S100G, DAD1, GC, GPX6, EEF1AKMT4-ECE2, VEGFD, FOXN2, PCDH20, BACC1, EFCAB10, CD247, SOS1, PNO1, HNMT, PLD3, OR5D16, MCTS1, KLHL5, CCL27, ALPK3, ENDOG, ZNHIT6, CEACAM18,
PARP4, GLMP, GEMIN2, CASK, ANXA7, TAS2R42, DDX56, MICU3, ORMDL2, FGF7, TNFSF4, RNF32, PLXNA2, RNF133, TMEM70, GIMAP4, CLCC1, RPP38, NOL3, OR4K5, OR4K2, CCL2, MFF, TSG101, LMAN1,
AGTR1, ENPP5, FOXQ1, SLC22A16, IZUMO1, IL1RAPL1, CHORDC1, PTPRD, FAM124A, BBS4, SCN10A, MRPL1, CLDN20, RGS20, CFAP52, ASB5, PROC, FMO1, OR51E1, ARID1B, SPART, WASHC3, CPAP, TYW2, EPB41L5,
GDPD4, AIDA, NUF2, TMX1, IFNE, GALNT5, CCDC90B, IL23R, PMCH, MPP4, SP8, SEC23A, DMGDH, MRPL45, UQCRC2, TBC1D31, TRAPPC6B, GSTZ1, CD28, OR5B2, RHBDD1, TCERG1, AGAP2, SMIM17, ZNF276,
LRRC19, MRPL15, MRPL16, ZNF146, PSKH1, OR9I1, SALL4, DCLK2, PIH1D1, LCE5A, PRRX1, ADGRF4, ZNF536, KCNH8, LRRC3B, LRIG3, TTC34, RIOK2, DGKB, CENPL, STAP1, GMPR2, ZFAND6, CHD9, LUM,
FBXW2, LCOR, OGN, SLC30A9, NME7, CASP1, ELMO2, DCBLD2, ZSCAN5B, AGTRAP, SUCLA2, PTPRR, LIPI, ACOT1, LIX1, MSX2, TLR1, OR6K3, CNOT7, PSME1, SETX, BEST3, ALDH9A1, KDM4C, OR6F1,
HEY1, ADPRHL1, BORCS7, MINDY4B, ABCB5, PCDHGA7, RPS28, IL36R, KCNS1, BRD3, TTYH2, MANBAL, AK9, CEP70, BCAS2, ASCL3, IQCB1, MACC1, DPPA4, SENP2, FGFR1, NDUFA7, BRS3, ZNF233, APEX2,
FETUB, LMO3, FGL1, SUPT6H, ENAM, GJA5, SLC4A10, PIK3CG, OR2A14, RB1CC1, APOLD1, FOXC2, SLC48A1, SMPX, GBP2, GRAMD2B, LOC107987479, DDX59-AS1, ITGAL, NLRP14, EVI2A, EVI2B, PCNP, DDI1, MPC1,
ZNF655, SNRPD2, MND1, DCK, DCX, OR8B3, CHIC1, CTSO, IGSF6, TEFM, ITGA10, TRAPPC5, PSMG4, PATE4, POLN, PLET1, TMEM207, DNAJC10, CXCR5, PTAR1, KRTAP5-11, RINL, HS3ST5, SVIP, LIG4,
SNRPB2, CDON, EIF4ENIF1, TRIM24, DNAJC25, SCN3A, ZNF217, SLC51B, TMEM45A, UQCRB, SLC19A3, TMEM8B, HOXD11, OR6B1, MMRN1, SEC16B, POLR1E, DHRS9, MELK, ABCA7, LRRC66, BRI3BP, GUCY2C, HDHD2, HAUS2,
HAUS3, OR5F1, LZTFL1, EPHX4, DSG4, CALN1, DMAP1, ADGRG4, PRODH2, IFT74, SDR9C7, OR1I1, MED24, HABP4, PMPCB, PPP1R15B, NDUFS8, LIPF, PCDHA1, KIT, ARF4, EEF2K, CXCL17, MTMR6, TOP3B,
GJD4, CCR5, ZFP2, ABHD13, TRIP13, UGT2A1, SPRY1, PHF10, CEP43, PATJ, VXN, H2BC26, DRC9, TRIML2, VPS13B, RAB6A, SEL1L2, HOXA5, TMEM33, OR14J1, NR5A2, KBTBD7, ARL9, ARL13A, FGB,
SNCAIP, EBPL, CCDC107, P2RY12, XRRA1, DDI2, EME1, CLRN3, IL22, PRKCSH, RBFOX1, RAD21L1, MIA3, ALG9, GMDS, TMX2, CYP2J2, PIK3R4, REEP2, CCNI, KCTD5, KCNK10, OR51I1, TRMT10C, NLRP5,
POLR1B, BTBD16, FOCAD, SH3GL2, DSCAM, CHD7, TRPC5OS, QRSL1, LMBRD2, NT5M, CPSF7, TTLL9, RTN4IP1, NAA15, NDUFA5, ASPN, MED19, APTX, HEXIM2, TCP1, BLZF1, DPEP2, BTLA, NDST4, UGT1A3,
ADCK1, PI15, PGBD1, MED28, ABCC2, PSMA6, MBL2, OR2A25, RRAGB, SLC25A15, CCNT1, OR2L8, SASH1, GINS3, SOCS6, IL7R, CLVS1, TRMT13, METAP1, DTD1, SPCS3, CNNM1, GBP5, POGLUT2, CCN6,
FHIP2A, H2AP, CBY2, H3-4, DORIP1, SPMIP1, SPMIP11, BHMT, POC1A, MLXIPL, PLCL1, SERPINA2, PIANP, FBXO38, MORC3, TMEM59, IPO7, PLS1, DHRS7, CLEC16A, CPB1, TPM3, UFC1, ZNF597, FGFRL1,
ING5, SGK1, RABEPK, FOXK2, LSM10, CNOT10, OR52E2, GPCPD1, OR2T1, YIPF6, MINDY1, H1-6, ITGA4, MOBP, MARS2, HERC4, FAM111A, IL1A, MKRN2, OMD, ACSM4, NUTM2F, GPR141, ZC3H8, INPP5K,
USH2A, CDC14A, SNX15, FXYD4, NPR2, VEGFA, RSPH3, TBC1D22B, DCP1B, KATNA1, F8A1, GYPC, OGG1, NUP210L, PLXDC2, CPXCR1, NEK1, COLEC12, EIF2AK1, KLHL32, MTCL3, SMPDL3A, NPHP1, TLR7, PCCA,
ENKUR, ACYP2, TGDS, PUM3, ATP5PO, SHLD2, TMEM217B, FAM237A, LRTM3, HAGH, GPRC6A, RBPJL, KLHL14, IGIP, RGS1, HMBS, FANCL, PLA2G12A, AICDA, SAMD3, LRRK2, ANP32B, BAHCC1, NIF3L1, BCL2L2,
LAPTM4A, NUTM1, POM121L12, GJE1, PCTP, NUFIP2, TRMT2B, OR6C74, ZKSCAN8, TBC1D23, FUNDC2, SLC5A3, UBD, NAT10, AGBL3, MYNN, KLHL23, POLK, MAP4K5, HOXB7, BLOC1S5, TDO2, SPPL2A, ATG16L1, LARP4,
URB1, STC1, GCC2, TGFBR1, MYCT1, C1GALT1C1, LRRC2, PHKG2, FABP4, GRIA2, TFPI2, PSMC2, MED7, TOMM20L, FABP1, EXO1, ZNF329, DNAJC2, PCDHA3, EIF4A2, TRIM69, TRIM67, PRPS1L1, UBXN4, MTFMT,
EID3, TIMM10, KIAA0586, LAMA2, F8, GAPT, TTR, PELI1, CYP4F2, COMMD5, ZNF77, PRUNE1, FAM90A19, MZB1, GOLGA8G, HLA-DMB, CRCP, C8B, ZCCHC12, CT45A10, SNAPC5, AP4B1, PREPL, DEFB118, FAM53C,
CLCA1, ASL, NDUFAF6, OR10G2, TPO, BOLA1, DCLRE1B, KDM5D, MRPL24, MYSM1, ACTR8, ZWILCH, SLCO1B1, COX11, PER1, RBM3, GPR21, SWI5, FDPS, CACNA1E, DCUN1D1, PCDHB1, DDB1, KRTAP27-1, LCLAT1,
USP25, RNF212, LYRM2, SPAG16, CLTA, AGA, SACS, STXBP4, TLR6, USP48, H2AC21, CSTPP1, SMIM13, TPGS1, MGST3, KRT27, DEPDC1B, VPS72, TMEM35A
